Organism: Homo sapiens
Source: LncTarD

Negatively regulated targets (1):
- MIR203A (microRNA 203a): Nasopharynx carcinoma, ERK/JNK signaling pathway(+);cell growth(+); PMID 32196600

Regulator (lncRNA or gene): LINC00114 (long independently transcribed non-coding RNA 114)
